Organism: Xenopus tropicalis
Source: Alliance of Genome Resources disease annotations
Evidence codes: IEA electronic annotation

Associated genes (1):
- dlx3 (distal-less homeobox 3): implicated via orthology, IEA based on DLX3 (Hsa)

Disease: trichodontoosseous syndrome
A syndrome characterized by curly kinky hair at birth, enamel hypoplasia, taurodontism, thickening of cortical bones and variable expression of craniofacial morphology that has material basis in heterozygous mutation in the DLX3 gene on chromosome 17q21.33.
Identifier: DOID:0111565
Synonyms: TDO; TDO syndrome; tricho-dento-osseous syndrome
Parent terms: is a autosomal dominant disease; is a syndrome; is a hair disease; is a dental enamel hypoplasia; is a Craniofacial Abnormalities
